# orotic aciduria

Organism: Xenopus tropicalis
Source: Alliance of Genome Resources disease annotations
Evidence codes: IEA electronic annotation

A pyrimidine metabolic disorder that is characterized by an excessive secretion of orotic acid in urine.

Associated genes (2):
- cad (carbamoyl-phosphate synthetase 2, aspartate transcarbamylase, and dihydroorotase): implicated via orthology, IEA based on pyr-1 (Cel)
- umps (uridine monophosphate synthetase): implicated via orthology, IEA based on UMPS (Hsa), umps-1 (Cel)

Identifier: DOID:0050833
Synonyms: hereditary orotic aciduria; hereditary orotic aciduria, type 1; OPRT AND ODC DEFICIENCY; Orotate phosphoribosyltransferase and omp decarboxylase deficiency; OROTATE PHOSPHORIBOSYLTRANSFERASE AND OROTIDYLIC DECARBOXYLASE DEFICIENCY; Oroticaciduria 1
Parent terms: is a pyrimidine metabolic disorder; is a purine-pyrimidine metabolic disorder
